Organism: Homo sapiens
Source: GeneSigDB
Tissue: Immune
Study organism: Human
Platform: affy_U133Plus2
Source paper: PMID 20220088, SuppTable2b1

Genes (33):
- CSF2 (colony stimulating factor 2)
- TGFB1 (transforming growth factor beta 1)
- CCR1 (C-C motif chemokine receptor 1)
- CD74 (CD74 molecule)
- TNFSF11 (TNF superfamily member 11)
- TNF (tumor necrosis factor)
- SPP1 (secreted phosphoprotein 1)
- IL3 (interleukin 3)
- IFNG (interferon gamma)
- CXCR3 (C-X-C motif chemokine receptor 3)
- IL17A (interleukin 17A)
- IL1RN (interleukin 1 receptor antagonist)
- CCL5 (C-C motif chemokine ligand 5)
- CCL3 (C-C motif chemokine ligand 3)
- CTLA4 (cytotoxic T-lymphocyte associated protein 4)
- IL4 (interleukin 4)
- IL1R1 (interleukin 1 receptor type 1)
- IL2RA (interleukin 2 receptor subunit alpha)
- IL22 (interleukin 22)
- CCR6 (C-C motif chemokine receptor 6)
- IL1A (interleukin 1 alpha)
- IL5 (interleukin 5)
- IL10 (interleukin 10)
- CCR5 (C-C motif chemokine receptor 5)
- FOXP3 (forkhead box P3)
- CXCL8 (C-X-C motif chemokine ligand 8)
- IL2 (interleukin 2)
- CXCL16 (C-X-C motif chemokine ligand 16)
- CCL20 (C-C motif chemokine ligand 20)
- IL1B (interleukin 1 beta)
- IL33R (interleukin 33 receptor)
- IL6 (interleukin 6)
- IL1R2 (interleukin 1 receptor type 2)

Signature: Immune_Allen10_42genes
SuppTable 2b. Comparison of LCH Array Gene Expression to Previous Reports.  CD3+Array (LCH Lesion CD3+ vs LCH Peripheral CD3+) Langerhans cell histiocytosis (LCH) is a rare disease characterized by heterogeneous lesions containing CD207+ Langerhans cells (LCs) and lymphocytes that can arise in almost any tissue and cause significant morbidity and mortality. After decades of research, the cause of LCH remains speculative. Results from this study support a model of LCH pathogenesis in which lesions do not arise from epidermal LCs but from accumulation of bone marrow-derived immature myeloid dendritic cells that recruit activated lymphocytes.  Genes are categorized according to previous association with LCH by PubMed search and by significance of differential expression in LCH lesion CD3+ cells compared to peripheral CD3+ cells from patients with active LCH.
